# hacat

Organism: Homo sapiens
Source: Harmonizome dataset HPA Cell Line Gene Expression Profiles
Set type: cell line
Association: gene-cell line associations by differential expression of gene across cell lines
Measurement: gene expression by RNA-seq

High expression (855):
SFT2D2, BICD2, KRT5, OSBPL7, IL20RB, SLC39A2, SLC71A2, DUOX2, TBX19, DSG3, ATP1B3, LPCAT4, UPK3BL1, SERPINB5, KRT14, SLC7A1, RDH16, KRT10, DPH7, KRT6A, HCAR2, LRRC8A, ZDHHC13, LTB4R2, HACD2,
PTHLH, DUOXA1, DOLK, SPTLC1, ARHGAP23, NPTN, DUOX1, ALG2, CLTRN, KCTD11, SLC12A6, HEPHL1, CDIN1, PLEKHA1, KLK14, DUSP10, KRT15, DSC3, MINK1, DOLPP1, ERP44, DLK2, KRT4, NADSYN1, KRT16,
C9orf163, MRRF, CAPNS2, RAPGEFL1, ARK2N, TMOD3, COL17A1, SOX15, SOX7, MNMIP1, FAT2, TRIM29, INO80, KRT17, ARTN, BMP1, NDOR1, PITPNM3, STARD5, DAB2IP, NAA35, VPS13A, CAST, CYB5R1, PGLYRP1,
PKP1, MYO19, KRT13, CES2, LTB4R, ARHGEF37, ANO1, SNX33, TGM1, SLC4A11, RAET1L, NDFIP2, OTUD1, FKBP15, ZFP64, SUN1, PEDS1, ANXA8L1, ATRN, JMJD7-PLA2G4B, C1orf116, MATN2, PIGV, SLC31A2, FGF11,
RHOBTB3, NECTIN1, PLXNA2, KCTD1, PSEN1, LAMA3, FBXW10, PPP1R26, RAB14, IRF6, RXRA, CDH3, CFAP57, USP40, KTN1, TACSTD2, ZNF488, MIGA2, WNT10A, LYSMD4, DYNLT2, CEACAM5, SCEL, TXN, SLC27A4,
IQGAP1, TOM1L2, HOMEZ, ALPP, GPR107, DSG2, INCA1, MBOAT1, APCDD1, KDSR, SERPINB7, TXNDC17, UBAC1, IL1RN, TCP11L2, SLCO3A1, KLK10, PRRG4, LIPG, S100A14, TP63, PLCH2, HES2, SVIL, VPS4B,
GJB5, INPP5E, TBC1D2, MXD1, CWC25, LRRC7, CLDN7, KCNJ15, SLC71A3P, MTUS2, KATNBL1, ANXA8, PERP, PLA2G4B, PLCB3, C17orf100, SLC16A13, ATP2C1, CYP4F12, CAPN1, ATL2, ZBED2, CYP2E1, DGKH, USH1G,
MTRF1, SLC47A2, PI3, VSNL1, BLCAP, PTPRB, PLEKHN1, CHURC1-FNTB, LIPA, C6orf47, ZNF133, DISP2, S100A2, HCAR3, ZSCAN29, GPR87, TRIM16, C10orf95, ATP6V1B1, MIPEP, MUL1, SPTAN1, SAXO2, UGT1A6, ZFC3H1,
PERM1, RPUSD2, SERPINB2, FZD6, EDAR, SRD5A1, UGT1A4, RABGAP1, PAQR7, AFAP1L2, ADAM8, PPIP5K1, LIAT1, ELMO3, SFN, DAAM1, PROC, BNC1, GLE1, TRAF2, DGCR2, WIPF2, MICALL1, MYO1B, NOTCH1,
PANX1, MIEF2, FBXW10B, GSN, LYNX1, STX19, TNFSF15, ENTR1, FAM110A, CYSRT1, FUT2, MKNK1, RHOV, TMEM102, SLCO2A1, SPOUT1, NRARP, VAV2, GALNT5, LINS1, PIK3R2, RASSF7, KIAA0753, SLK, ZDHHC5,
PAK6, LAMB3, FAM120A, SLC20A2, PCSK5, SAA1, RNF39, RMDN3, RAB38, VANGL1, DHRS1, TYSND1, NEMP2, PCDHGA12, WFDC2, SLC6A9, TRADD, SPON2, ZFYVE27, SLC27A3, ZBTB6, CHID1, LINC01588, OLFM4, IFFO2,
FGFBP1, GPR37L1, CEACAM19, TMEM107, EPB41L1, PLD2, LINC01554, MICAL2, TUBA4A, TCHH, TSPAN1, TMEM87A, CYP4F3, SYT15, STK35, SLC7A5, GIPC2, FXYD3, FLG, MXRA5, KLF5, GAS2L1, RTKN2, GJA9, AGPAT2,
CNOT12, CLDN1, BICDL2, WNT2B, PROZ, LPIN3, S1PR5, TMEM250, EXOC6B, NPM2, REEP3, LRSAM1, IFIT2, DAPK2, MAPKBP1, MST1R, DAPL1, SPATA9, PPL, SHPK, CEACAM6, CREG2, BAG3, F3, HR,
HACD3, PDLIM1, RTN4RL1, LASP1, SIRAL2, MCMDC2, TNS4, ABCC5, DNAJB12, PHLPP2, EPHB3, SPINK5, SUCO, NET1, PLXNA1, GPC1, WDR73, CA2, STON1, ADIRF, LCN2, PTGES2, NAB1, LYPD3, ARSI,
CELSR2, PRXL2A, PML, ZACN, IER5, TMEM238, SH3GLB2, ZNF365, CD14, PLEKHA7, PRNP, IFNGR1, SUSD6, SEMA4B, LYPD5, LGR6, N4BP1, CDH24, SCAMP2, ITGA6, CENATAC, TRIM16L, MEAK7, PIAS1, PODNL1,
MALL, GRHL3, STK11IP, DSE, TUBG2, ARHGEF4, DGKA, C15orf62, HAS3, NIPAL1, TLCD2, WNT4, PLCD1, SPIN1, GLUD2, PRICKLE4, DKFZP779L1853, SLC44A2, SLC35G1, PKMYT1, NUDT18, REEP4, COL7A1, CKMT1B, L3HYPDH,
F11R, RUSC1, MPZL2, LY6G6C, CATSPERH, TRPV6, RETREG3, PLA2G10, ATP6V1H, CARD19, TLR5, BCAM, PRODH, TJP2, KCNJ14, PTPRS, HCG27, CEP170B, GJD3, MANSC4, MAN2C1, PRR15L, ITGB4, HAP1, TOP3B,
SCX, SPG11, OLR1, TMPRSS4, B4GALT4, MYO1E, RPL3L, MOB3C, TNK1, OVOL1, AOPEP, ST6GALNAC2, STAB2, RYR1, CAMKK1, RAP2B, TSC1, SLC9A1, PYGL, OAT, SNAPC4, CYP26B1, JAG2, BAIAP2, KNSTRN,
WDR5, EHF, ST6GALNAC1, CCDC120, NPC2, SLC2A12, CNTN1, ANKZF1, METTL25B, SERPINB6, CKMT1A, KDM6A, HERPUD2, JMJD7, LMNB2, RHBDL2, RIOK3, ZNF704, UNC5B, ACE2, CD276, SRMS, LRRC8D, PCSK9, SEMA3D,
HMCN2, ENTPD7, GRIP1, TACC2, ADAMTSL3, GJB3, UNC45A, GLUD1, JUP, STK3, FST, CFAP157, PHLDB2, HOXA2, CXCL16, KCTD12, CLCN2, GATD1, AGRN, RC3H2, STARD3, NECTIN4, LRP11, LAMC2, KIF23,
NOXO1, GDPD2, ALS2CL, PTK6, ZNF385A, ZDHHC16, RNPEP, TJP1, AP1S3, FANCC, EMP1, RTL10, CDH8, DCST1, ACOT11, DCST2, RELCH, TUT7, FBP1, SMAD3, NCOA7, TAX1BP3, CDH26, NHSL3, TUBB4B,
MTRNR2L9, CLUH, HOOK2, IBA57-DT, SEC16A, SERINC2, CNGA4, EFEMP1, EFNB1, TEFM, ZNF219, GPX2, ZWILCH, ARRDC1, GSTK1, CYTH3, OSBPL2, STEAP4, AFG2B, PROM2, PIF1, AGAP10P, SACK1A, TP53, FEM1B,
TOP6BL, ZDHHC12, RAD51, IGHMBP2, TBC1D13, COBLL1, PRICKLE3, GFAP, COQ4, TMEM67, IGFBP6, HCN3, ACTL10, FGF17, ZDHHC7, MACC1, ODR4, OLFML2A, SLC37A2, PLEKHG3, SAA2, DNHD1, MAOA, ANO9, OPN3,
CLCA2, KRT6B, PDE4C, JAG1, ABITRAM, ADGRF1, EGFR, TEDC1, PTPN13, ABHD3, ZBTB26, URGCP, UGT1A7, KRT6C, LGALS8, C9orf152, LGI4, EZH1, TRIM66, URM1, IMPG1, MED31, CCDC9B, C22orf23, ASS1,
GSTO2, CHRNB1, SDCBP2, TLCD3A, SLFN5, AHNAK, ODF2, HES4, THBD, DCDC2B, DDX31, COASY, SLC12A2, PDP1, TRIM11, TINAGL1, SPICE1, TRIM35, HOXD10, CDC6, VWF, NOL8, SECTM1, SPRTN, RDH11,
PIWIL1, GSDMB, MED15, MROH6, TMTC3, ST6GALNAC5, SH3YL1, PCDH1, CLTB, SSH3, EPN3, KCNK7, PPDPF, ADORA2B, PPP1R3D, BCL2L13, NTRK2, ITGB6, NOS1, CYP1A1, DSP, FLII, ZBTB25, VSIG10, ITGA2,
RANGAP1, SULF2, MMP28, FBXL18, LIMK2, AGAP9, PAWR, PIGN, BCO2, TRIM7, CTSH, PFKFB3, FBXW12, LAD1, CTNND1, RNF152, CYP2B6, RNF224, KIF1C, TTF1, CDH1, ANOS1, IQGAP3, UGT1A8, FERMT1,
KLC3, HELZ2, GRHL2, ID1, COX19, MIB2, TMEM87B, ACKR3, GAL3ST4, HOXC13, SLC25A28, MYLK4, NCLN, GALNT12, VWA8, AJUBA, CLSTN1, TMEM62, EPHA1, CD9, CAPN8, PAX9, BCL2L2, UPK3B, SNCG,
TECR, MMRN2, ZNF770, SLC22A3, SORCS2, ZBTB4, CLK4, DENND2C, VSIR, THSD1, FBXW2, PADI1, RALGDS, CDC25B, TMEM259, SLC31A1, STAT6, PTCH1, FAM120A2P, PPP1R13L, MARK2, HPS6, MDGA1, ONECUT3, LRRC75B,
NXN, SYN1, MAFA, COX6B2, SLC38A5, CD109, TAP2, CDKN3, FANK1, AMOTL1, MED11, NTF4, IPPK, P3H2, NNAT, ALG1L1P, AHSA2P, INHBA, IFIT3, PTAFR, PCNX3, KRT7, IGSF9, CYP2W1, CSKMT,
NIPAL4, MUC4, ENO4, FUBP3, MYO5B, SLC34A3, EMC4, NPDC1, TUBGCP4, ABCC10, HYAL1, NMU, ADGRF4, ITGBL1, C5, TMEM41B, ANKFY1, ZSWIM1, TSKU, ZNF484, EFNA1, GPRC5A, MAL2, CRIP1, GALNT3,
PKP3, COL16A1, RASAL2, SLC39A1, MELTF, PDGFA, MBD2, TNFSF10, CCDC191, CTSV, PMEPA1, KIAA1671, MRPS31, TOR1B, DDR1, HOXC11, CDH4, TRPV4, MIS12, SMAD6, DLX3, ALDH1A3, MOCS3, POF1B, NF1,
ZNF287, GGCT, FBH1, C14orf119, MAB21L4, EXPH5, PEDS1-UBE2V1, MED27, ACCS, C1orf74, SMC2, CDKN2B, IARS1, CARD10, SAMD9, LPCAT2, GPR61, SPINT1, SH3BP1, UBQLN1, MMP13, SACK1G, INCENP, TCEA3, SRGAP3,
ELL3, CDC50B, NALCN, ZBTB43, EML5, GANC, ARHGEF19, NCBP3, TBC1D3C, GLB1L2, GPR161, NOXA1, VPS35, HOXC10, CNKSR1, TBC1D3F, TBC1D3H, EVPL, OSR2, FOXC1, MT1X, ST14, MPIG6B, SPAG1, POU5F1,
CIMAP1C, KLF8, MAVS, GAS6, TMEM231

Low expression (933):
DNAJC12, CMBL, IGDCC4, CRACD, HSPB6, ZNF853, TBC1D1, NIPSNAP3B, PLAGL1, VWCE, GK, SSC5D, TPK1, SLC4A5, FBXO10, ADAP2, ANKRD44, HLTF, DAP, RBPJ, CDKL3, CPEB4, DYNC1LI1, SPIN2B, ARSG,
METTL6, NAIP, RYBP, NDUFV2, TMEM170B, PPIP5K2, COX18, ZNF211, ATP6AP1L, SMIM20, ODC1, BRK1, MMD, SFMBT1, ZCCHC7, JADE1, ITPR1, CMC1, RNMT, EVL, FKBP5, ATG10, SNX2, AZI2, SEC13,
SEC31A, FKBP7, CCDC171, NEK1, BRAF, PDHB, PRMT9, GET1, SETMAR, MYL6B, EAF1, PPP4R2, GTF2H2C, GAR1, NFATC2, PEPD, SUPT5H, UFC1, GRK4, LSM3, CPM, RCHY1, LAMTOR5, ZNF146, PTP4A1,
RAB3B, TBC1D5, UBA2, TYMS, MKRN2, IP6K1, CISD2, NSF, SOD1, AGTPBP1, OXNAD1, ZKSCAN5, PPM1K, FAM227B, CCT8, MRPL39, RRM2B, RASA3, BDH2, GRSF1, HSPA13, ZNF428, RAB9B, TEX14, JPH3,
MAST1, STX18, TMA7, ENOPH1, POLR2B, SH3BGR, LARP7, GSK3A, RAB28, KMT5B, COMMD1, ARL5A, PHF20, GXYLT1, USF2, SLC25A33, ZNF814, YIF1B, PARP3, TTC33, ZNF689, FSD1L, STRADA, RAF1, HMGXB3,
GLCCI1, POLR2D, PDCD5, UTP3, ANXA6, YPEL1, YPEL2, AP1AR, PSMD8, TATDN2, MTMR7, H2AZ1, NCOA1, IL17RB, NDUFS5, CZIB, LSM14A, TRIM24, GNB4, SARNP, MCM3AP, LSM1, KLHL8, BABAM1, TYW3,
GHDC, COX7A2L, CAPN7, CYP2R1, DPY19L2, OLFML3, DCP1B, PYGO1, CEP112, CXCR6, GOLGA8T, GOLGA8M, SLC26A10P, PRR29, ZC3H12D, LPIN2, CITED1, ESR1, USP13, SCMH1, TBCEL, ALDH5A1, DRC2, CHML, RPL34,
NOAZFP, NREP, FAAP24, MRPS6, NEK4, RNF4, MTMR14, ASTN2, PFDN1, RCAN1, LCORL, CCDC43, MCUR1, PAQR3, C2orf76, ZC3HC1, ZNF749, SUMO3, CYFIP2, SRP72, TBC1D15, TLK2, CEP135, CASD1, CLASP2,
INTS12, PAF1, RPS27L, EIF1B, ZBED1, ZNF805, UBE2E1, OST4, PDS5A, AASDH, UBE2R2, RNF38, APPL1, GTF2H2, ZBTB20, LARP1B, BRSK1, UPRT, ZNF546, ZNF772, FAM228B, BLTP3B, SPDYE3, MED29, CCNG1,
DPH3, ASNSD1, OSTC, C19orf12, ZNF76, PKN1, ANKRD28, SH2B3, PKNOX1, SPIN2A, SRA1, RANBP9, LSM2, ZNF416, KCTD6, ZNF17, TOMM5, NUDT6, TAF9, DHRSX, ABRAXAS1, ZC3H15, BMP2K, SLC25A38, KLHL5,
PLCB1, HACL1, UBE2D3, HMGN1, HNRNPUL1, GCFC2, AKAP7, GPAT4, TTC3, SNRNP27, DPY19L3, TADA2B, HHIP, BATF3, FAM184A, IGSF10, CCNI2, DZIP1, GOLGA8H, CD79A, RHD, PCDHB16, VN1R1, CPEB1, DACT3,
ZNF280B, CD200R1, PLCB4, SSTR2, ACTL8, MAD2L2, SACS, GPLD1, BET1, ATP5PF, BDP1, TOMM6, SNRK, TOM1, PLEKHA3, EID2B, USP14, PPM1D, SEC24D, STMP1, UROD, NUDT17, EXOSC9, SPIDR, CWC27,
CREM, QTMAN, EIF3C, ZNF567, THAP5, RIMOC1, VARS1, SNX8, LAMTOR3, ST3GAL2, GTF2H5, GTF3C6, ZMYM4, CHAF1B, UBP1, FOXN3, MCRIP1, ASMTL, CRBN, LSM6, MAST3, IKZF4, VPS26C, TMEM38B, C5orf22,
MDM2, EIF4E, DCP1A, METTL14, AKT2, TCAIM, C1D, ACTR8, NT5M, RHOA, RRAGD, TRAK1, CPPED1, STX2, RND1, FIP1L1, SMAP2, WDR88, CCNE1, NPR3, CGGBP1, ARHGEF9, DMAC2, AP1M1, SLC30A9,
ELP6, CREB3L2, PRMT2, GNMT, FAM193A, DIXDC1, PIP4P2, OSBPL8, POLR2I, LAG3, MISO1, HSD17B6, ELAPOR2, VASH2, SOBP, QPRT, PSMD6, SAE1, RBMX, PGPEP1, HIPK2, ZNF507, TMPRSS5, EXOSC5, XTBD1,
SEH1L, SCOC, PLXND1, PFDN5, HBS1L, RAD9B, ZBTB35, FBXL5, SEPTIN6, FUS, RAD1, ATF2, PSMG2, AP3S1, EIF3CL, PGGT1B, RAB40A, CLVS1, TENM1, FTCDNL1, RENBP, MSX1, ZNF582, ANGPT1, APBA2,
ENHO, FSCN3, TNRC6C, MTTP, ASGR1, RPSA, URB1, DOK1, WDR62, SH3KBP1, MOB4, UBE2G2, URB1-DT, SSBP2, TLR9, TECTA, LSM12, PSIP1, ZNF530, WDSUB1, CASP9, SGO1, BST1, RAB5A, PLEKHG2,
ABCD1, CCDC107, C6orf52, ARFGAP3, ALDH1B1, KCNE2, C3orf38, RPL15, NUP35, CEP57L1, RAP2C, ZNF274, CD302, PPP2R3C, POPDC2, CEBPG, HLF, KLHL23, PTP4A2, FBL, SMARCAD1, ADM5, CNIH3, GPBP1, QRICH1,
NEK6, ZNF136, SAP30BP, VHL, CCDC12, EGLN2, TIMM50, GABPA, ADARB1, SELENOK, NRAS, ZCCHC24, E2F6, GPR75-ASB3, LCA5L, ZNF460, RPL14, EOLA2, TADA3, TXNRD1, HS2ST1, R3HDM1, ATP13A1, NDUFB2, POLR2J,
C19orf47, TTC7B, CCNI, U2AF1L4, RPS16, STT3B, ZNF275, CHCHD4, ZNF138, CHST10, ZFR, RPL32, MAP3K3, STK16, HPF1, ZNF445, PAQR8, NUS1, USP16, ZNF527, RNF14, TBXAS1, DHX30, HSD17B14, PDE6G,
EFNA2, TDRD12, TRPM2, SCUBE2, RNF32-DT, GRAP, NPB, RPGRIP1, LVRN, ABHD1, C2orf72, BTBD18, PCDHB3, CUX2, CALCRL, SLC47A1, LRRK2, PKDCC, CCDC88C, SUB1, RAD51C, ZNF200, CNTLN, COIL, TMEM147,
ZNF784, PJA2, MTX2, ORAI2, ZNF81, NME1, MAD2L1, CCDC88A, PACRGL, HSDL1, G3BP2, AMN1, KCNMB4, GLYCTK, SUGP2, SMIM11, FXR1, FAM171A2, UBE2K, PSMG1, NME6, SLC25A51, ZNF614, LAP3, MLANA,
ZNF134, HSD17B11, ANKRD17, COX6B1, ZNF16, RAP1B, DDHD1, NSA2, SHQ1, SYCE2, C17orf58, SMYD3, SP140, DOCK11, DIRAS1, MBD5, STKLD1, FMNL3, RAD17, ECH1, KLHDC8B, DNAJB5, KMT2C, ARIH2, NDUFA13,
RWDD1, SUPT3H, FBXL9P, SLC25A26, GNB1, CRELD1, INSR, SHOX2, ADA, ZNF25, POLB, PDCL3, LRIG1, EID2, SLC25A20, PPP3R1, SEMA3G, ICA1L, ACO1, GBE1, COPS4, TFPT, PRPS1, PDE3B, SCFD2,
KLRG1, KIAA1143, RRN3, ZNF621, RPS10-NUDT3, CEP76, LIX1L, NLK, SEC22C, CTBP1, RASSF4, NBPF12, MIS18A, ZNF529, MOB1B, SPOPL, BBS7, LARS2, TMEM14B, CCDC181, COCH, TMSB15A, MAGEA6, TRIM50, ADCY10,
PARP15, ATRNL1, RNF182, ZNF788P, STK33, CASS4, RERG, C8orf88, PDE11A, STAR, ZNF385B, POMGNT2, TMPRSS6, CACNA2D1, GPCPD1, UBE2J1, ZNF419, MTPN, MARCHF8, SLC2A13, PLCXD1, FYN, ARSB, PSMC4, DRP2,
ZBTB10, SLC25A6, H3-3B, VAPA, ANKRD39, ZSCAN21, CCDC167, TECPR1, RNF157, FBXO33, MARF1, DNASE1L2, FGFR1, RPSA2, SLC9B2, MAP1S, C16orf86, AFMID, PPAT, METTL21A, SRP19, GRB2, GNPDA2, PAICS, RFC1,
USP46, ZDHHC2, CNOT7, MRFAP1L1, FUNDC2, UCP2, LYSMD3, ZSWIM7, CLIP3, CLGN, ACOX3, LIN37, C1orf53, GLIPR2, DENND5B, GNL3, PDIA6, C1QTNF3, ARID3A, DIP2C, ALAS1, ZNF547, SETD2, ST3GAL3, PXK,
KIAA0232, NFX1, NFU1, PLEKHG4, KDM8, POMZP3, FOXD4L4, SMG9, RWDD4, KCTD16, N4BP2L1, UROS, LIG3, HECTD2, ZBED3, PODXL2, KANSL3, DCTN5, SPATC1L, PTCH2, RHOQ, TRNT1, H3-5, SNAI1, HDDC2,
C21orf140, TRIM6-TRIM34, GKAP1, ATPSCKMT, TIMCC, ATG4C, ZFP14, RPS6KB1, BLOC1S5, ETNK1, TAF11, ZNF775, EIPR1, SPHK2, PHF21A, FIS1, PHF20L1, RAB8B, DCTD, KIF2A, SMCO4, RBBP4, EPB41L3, C3orf18, NLGN3,
ZCCHC17, TMEM128, FBXL17, FMC1-LUC7L2, LONP1, ZNF561-AS1, UTP18, ZCRB1, NDUFAF3, DTNBP1, MTHFD2, ATG12, NGLY1, SAP30L, JARID2, RBM24, DNALI1, MCF2, RRH, GOLGA8F, DDO, PIEZO2, FCGR2A, HENMT1, MAT1A,
HEYL, ADGRB1, PCDHB4, ITIH3, CACNA1D, HSD17B13, SERPINA5, SLC5A2, MAP3K15, MRAP2, SLC17A9, CEP170, GNE, LSM10, LARS1, ADAM22, KCTD7, RAD18, ACAA2, TP53INP2, C14orf39, MLH1, GMPR, ZNF180, MGRN1,
GREB1, DCK, SIMC1, CUL3, ZNF84, HNRNPAB, SUPT4H1, NAPG, ASRGL1, UNK, SNF8, GALNT10, FAR2, HMGN4, BTN2A1, ADAM11, SH3BP5, THUMPD3, ETFBKMT, KAT2B, CAPZA2, MKRN1, EEF1E1, MRPS23, KDM4C,
GTF2A1, BOD1L1, RBM6, GMEB1, SCAP, ZNF71, FUT8, ZNF620, KXD1, TLN1, RNF2, ZNF837, UBE2E3, SCLT1, HIPK1, ZEB1, ANAPC10, WRN, HOOK3, SEM1, CHIC2, IPO8, MFF, ZNF783, QRICH2,
SNX17, DONSON, C4orf46, GYG1, SLIT1, RALBP1, ARMCX3, SLC4A7, SPTBN4, WDR82, SUMO1, SAP30, SUCLG2, MRPS33, SS18L2, SLC39A8, ZNF566, THUMPD2, ZNF260, P2RX4, TBCB, RNF220, SCN8A, ZNF776, ZNF277,
PHB1, CNOT8, ATP5PO, DRC8, COG5, ADD1, BPGM, KLF9, N4BP2, ZNF75A, PDE4A, IMPA1, ATP6V1G2-DDX39B, RSAD1, CYB5R5, ZMYND10, HESX1, RIOK2, CYREN, SLC43A1, C11orf58, AFG1L, TET1, KCNV2, CYP19A1,
ZNF660, SYNPO2L, CYSLTR1, FLT4, RBPMS2, GBP5, GYG2, DRC5, FAM124A, SGCD, TNFRSF8, ARHGEF33, HLX, TMEM156, HUNK, CYS1, TAF7L, COLEC11, TACR1, FBLN7, FNDC8, ZIC5, NAALADL1, SLC44A5, LRMDA,
CPZ, USP9Y, KLHL18, FAM78A, TRMT10A, ZCWPW2, PLEKHO2, MTMR4
